Organism: Homo sapiens
Source: Enrichr library Rummagene signatures
Set type: gene sets mined from supplementary tables of open-access papers
Resource: https://rummagene.com/

Labelled up (391):
ABCG1, ACAN, ACKR3, ACSM2A, ACSM2B, ACTA2, ADAM19, ADAMDEC1, ADCY8, ADCYAP1R1, ADGRG2, AKAP13, ALDH3B1, ALK, ANGPTL4, APOC1, APOE, ARFGAP1, ARHGAP25, ASCL3, ATF3, ATP13A1, AZIN1, BANK1, BASP1,
BCL9, BGN, BHLHE40, BLK, BNC2, BTK, C1QA, C1QTNF1, C4BPA, C7, CABIN1, CACNA1I, CALCOCO1, CCDC106, CCDC30, CCL19, CCND1, CCR7, CD19, CD209, CD28, CD37, CD3E, CD4, CD48,
CD53, CD6, CD72, CD79B, CD83, CDA, CEACAM21, CELA2A, CELA2B, CHD3, CHIT1, CHL1, CHST11, CHST15, CIC, CIDEC, CLCF1, CLCN7, CLDN9, CLPS, CLSTN3, CNN2, COL16A1, COL4A4, CPE,
CR1, CR1L, CR2, CSPP1, CTC1, CTRL, CTSA, CTSB, CUBN, CYBA, CYBB, CYLC2, CYP1B1, CYRIA, CYSLTR1, DAPK1, DDIT4, DENND1C, DLC1, DPEP2, DRC11, EDDM3A, EDDM3B, EFNB2, EGR1,
EGR2, EGR3, ELF1, ENC1, ENPP2, ETS1, EVL, F2, F5, FAAP100, FADD, FADS3, FAM117A, FAM193B, FARP2, FAT1, FBP1, FBXL6, FCMR, FCRL2, FGF1, FGF14, FHL2, FIG4, FLNA,
FOS, FOSB, FOXC1, FOXC2, FOXD4, FOXD4L1, FOXD4L3, FOXD4L4, FOXD4L5, FOXD4L6, FOXO1, FSTL3, FTL, GAA, GADD45B, GALNT2, GANAB, GFPT2, GLS, GNA14, GNAI2, GPR143, GPR18, GPR31, GPX7,
GRIN2C, GRIN2D, GRN, H2BC11, H4C1, H4C11, H4C12, H4C13, H4C14, H4C15, H4C16, H4C2, H4C3, H4C4, H4C5, H4C6, H4C8, H4C9, HDLBP, HEXA, HLA-DRB1, HLA-DRB3, HLA-DRB4, HLA-DRB5, HMX1,
HOXC5, HOXC6, HOXC8, HP, HPR, HPSE2, IER3, IGHMBP2, IL10RA, IL16, IL17RA, IL2, IL9R, INHBB, INPP5D, INSL5, INSR, IRF8, ITGA5, ITGA9, ITGAL, ITGAM, ITGB2, JUN, JUNB,
KAZALD1, KCNJ8, KCNK12, KCNV1, KIF21B, KIF3B, KLF6, KLHL3, KRT81, LAIR1, LAIR2, LAPTM5, LBH, LCP1, LHFPL2, LIF, LIPA, LPL, LTB, LY86, LY9, LYRM9, LZTR1, MAGEA10, MAGEA11,
MAGEA3, MAGEA4, MAGEA6, MAGEA8, MAGEA9, MAGEA9B, MAN2B1, MAP3K11, MAP3K3, MAPK8IP1, MMP13, MMP23B, MMP7, MMS19, MNMIP1, MOGS, MRTFA, MS4A1, MS4A5, MSH4, MSR1, MTERF4, MYDGF, MYO15B, MYO1F,
NCKAP1L, NDFIP1, NDOR1, NDST2, NEFM, NFE2, NFKBIE, NIPAL2, NNAT, NOD1, NOL4, NPHP4, NPY1R, NR1H3, NRDE2, NRIP2, OXTR, PASK, PAX5, PCDHB11, PCDHB12, PCDHGA1, PI4KA, PIP5K1C, PLCB2,
PLCG2, PLEKHF1, PLPP1, PMEPA1, PPP6R1, PRG2, PRKCB, PRKG2, PRM2, PSTPIP1, PTCH2, PTOV1, PTPN6, PTPRN, PVRIG, PXDC1, RAC2, RASGRF1, RGS16, RHO, RHOB, RIN3, RIPOR2, RNASET2, RUNX3,
S1PR2, SAP25, SDF4, SDS, SEMA3C, SEMA4C, SEMA5A, SERPINA3, SERPINB7, SERPINE1, SERPINF2, SFTPC, SGSM2, SH2B2, SH2B3, SH3TC1, SIRPA, SKAP1, SKIC2, SLC12A3, SLC12A8, SLC20A1, SLC29A3, SLC2A14, SLC2A3,
SLC38A10, SLC5A2, SLC7A7, SLCO2B1, SLIT2, SMAD7, SMYD3, SNRNP70, SOCS3, SP140, SP140L, SPOCK2, SPP1, ST3GAL1, STAG3, STMN4, SULT4A1, SUPT3H, SYNE1, SYNPO, SYT11, SYTL2, TBC1D5, TBXAS1, TCF7,
TCL1A, TENM3, TENT5A, TGFBI, TGM2, THBS3, TIMP1, TIMP3, TIPARP, TLL2, TMEM131L, TMEM176B, TNFRSF13B, TNFRSF1A, TNFSF11, TNFSF12, TNFSF12-TNFSF13, TNS3, TPP1, TREML2, TRIM26, TRIO, TRPM1, TRPV2, TSGA10,
TUT4, UBASH3A, UNC5C, USP36, USP5, WAS, WHR1, WSCD2, XDH, ZFP36, ZNF274, ZNF536, ZNF639, ZNF76, ZRSR2, ZRSR2P1

Set: PMC6237046-11658 2018 120 MOESM6 ESM.xlsx-Sheet1-Table 6 Up Regulated DEGs Of GSE2280 Associated Study
Study: PMC6237046, GSE2280
